Organism: Rattus norvegicus
Source: Rat Genome Database disease ontology annotations
Evidence codes: ISO sequence orthology

Genes annotated directly (1):
- Gja1 (gap junction protein, alpha 1): ISO from CTD; ISO from OMIM; ISO from ClinVar PMID:11470490

Disease: syndactyly type 3
A syndactyly characterized by complete and bilateral syndactyly between the 4th and 5th fingers that has material basis in heterozygous mutation in the GJA1 gene on chromosome 6q22.31.
Identifier: DOID:0111817
Synonyms: familial syndactyly type 3; Ring and little finger syndactyly; ringand little finger syndactyly; SDTY3; syndactyly of fingers 4 and 5; Syndactyly of fingers four and five
Parent terms: is a autosomal dominant disease; is a syndactyly
